# retrograde transport, endosome to Golgi

Organism: Mus musculus
Source: Gene Ontology annotations
Aspect: biological process
Evidence codes: IBA biological aspect of ancestor; IDA direct assay; IEA electronic annotation; IMP mutant phenotype; ISO sequence orthology; ISS sequence or structural similarity

The directed movement of membrane-bounded vesicles from endosomes back to the trans-Golgi network where they are recycled for further rounds of transport.

Genes annotated directly (28):
- Washc1 (WASH complex subunit 1): involved in, ISS; IBA
- Vps26b (VPS26 retromer complex component B): involved in, IMP PMID:21920005; IBA; IEA
- Erc1 (ELKS/RAB6-interacting/CAST family member 1): acts upstream of or within, IDA PMID:11929610
- Ric1 (RAB6A GEF complex partner 1): involved in, ISS; IBA; ISO
- Pheta2 (PH domain containing endocytic trafficking adaptor 2): involved in, IBA; ISO
- Tbc1d23 (TBC1 domain family, member 23): involved in, IEA; IBA; ISO
- Washc2 (WASH complex subunit 2): involved in, ISS; IBA
- Spag9 (sperm associated antigen 9): acts upstream of or within, ISO
- Snx8 (sorting nexin 8): involved in, IEA
- Vamp3 (vesicle-associated membrane protein 3): involved in, ISS; ISO
- Ap1s1 (adaptor protein complex AP-1, sigma 1): acts upstream of or within, IMP PMID:24928897
- Dennd5a (DENN domain containing 5A): involved in, IBA; ISO
- Prepl (prolyl endopeptidase-like): involved in, IMP PMID:23321636; IBA
- Tmem87b (transmembrane protein 87B): acts upstream of or within, ISO | involved in, IBA
- Stx6 (syntaxin 6): involved in, ISS; IBA; ISO
- Pikfyve (phosphoinositide kinase, FYVE type zinc finger containing): involved in, ISO
- Evi5 (ecotropic viral integration site 5): involved in, IBA; ISO
- Vps26a (VPS26 retromer complex component A): acts upstream of or within, IDA PMID:15078902 | involved in, IBA; IEA; ISO
- Gosr1 (golgi SNAP receptor complex member 1): involved in, ISO
- Vps29 (VPS29 retromer complex component): involved in, IEA; IBA
- Vps35 (VPS35 retromer complex component): involved in, IMP (has input Lamp2) PMID:26203154; IEA; ISS; IBA; 1 more
- Vps51 (VPS51 GARP complex subunit): acts upstream of or within, ISO PMID:25799061 | involved in, ISS; IBA; IEA; ISO
- Rab7 (RAB7, member RAS oncogene family): involved in, ISO
- Vps54 (VPS54 GARP complex subunit): acts upstream of or within, ISO PMID:25799061 | involved in, IEA; IBA
- Rab29 (RAB29, member RAS oncogene family): involved in, ISS; ISO
- Tmem87a (transmembrane protein 87A): acts upstream of or within, ISO | involved in, IBA
- Snx1 (sorting nexin 1): involved in, ISS; IBA; ISO
- Vps53 (VPS53 GARP complex subunit): involved in, IEA; ISS; IBA; ISO

Genes annotated directly: involved in, IBA (19):
Tmem50a Mon2 Rab6b Rcsd1 Dop1a Vps52 Rab9b Dop1b Heatr5b Tmem50b Vti1b Slc66a2 Rab6a Wipf3 Rab9 Leprotl1 Leprot Snx32 Heatr5a

Genes annotated directly: involved in, IEA; ISO (10):
Arfrp1 Cln5 Cltc Dctn1 Gbf1 Gcc2 Sorl1 Stx5a Tmf1 Ykt6

Genes annotated directly: involved in, IBA; IEA; ISO (9):
- Ankfy1 (ankyrin repeat and FYVE domain containing 1)
- Bet1l (Bet1 golgi vesicular membrane trafficking protein like)
- Pheta1 (PH domain containing endocytic trafficking adaptor 1)
- Snx5 (sorting nexin 5)
- Tbc1d10a (TBC1 domain family, member 10a)
- Tbc1d10b (TBC1 domain family, member 10b)
- Tbc1d10c (TBC1 domain family, member 10c)
- Tbc1d17 (TBC1 domain family, member 17)
- Tbc1d5 (TBC1 domain family, member 5)

Genes annotated directly: involved in, ISS; IEA; ISO (8):
- Rhobtb3 (Rho-related BTB domain containing 3)
- Magel2 (MAGE family member L2)
- Arl1 (ADP-ribosylation factor-like 1)
- Stx16 (syntaxin 16)
- Trim27 (tripartite motif-containing 27)
- Baiap3 (BAI1-associated protein 3)
- Gga1 (golgi associated, gamma adaptin ear containing, ARF binding protein 1)
- Rnf126 (ring finger protein 126)

Genes annotated directly: involved in, ISS; IBA; IEA; ISO (6):
- Dennd2a (DENN domain containing 2A)
- Rgp1 (RAB6A GEF compex partner 1)
- Snx2 (sorting nexin 2)
- Snx6 (sorting nexin 6)
- Ube2o (ubiquitin-conjugating enzyme E2O)
- Vti1a (vesicle transport through interaction with t-SNAREs 1A)

Shown not to apply (1):
- Vps50 (VPS50 EARP/GARPII complex subunit): involved in, ISS

Further genes annotated to more specific terms (17):
- Ap5z1 (adaptor-related protein complex 5, zeta 1 subunit)
- Arl8b (ADP-ribosylation factor-like 8B)
- Bltp3b (bridge-like lipid transfer protein family member 3B)
- Ehd3 (EH-domain containing 3)
- Rab14 (RAB14, member RAS oncogene family)
- Rab4b (RAB4B, member RAS oncogene family)
- Rab7b (RAB7B, member RAS oncogene family)
- Rbsn (rabenosyn, RAB effector)
- Rufy1 (RUN and FYVE domain containing 1)
- Sgsm2 (small G protein signaling modulator 2)
- Snx12 (sorting nexin 12)
- Snx3 (sorting nexin 3)
- Tbc1d14 (TBC1 domain family, member 14)
- Trappc10 (trafficking protein particle complex 10)
- Trappc2 (trafficking protein particle complex 2)
- Trappc2l (trafficking protein particle complex 2L)
- Trappc9 (trafficking protein particle complex 9)

Identifier: GO:0042147
Synonyms: retrograde (endosome to Golgi) transport
Parent terms: is a endosomal transport; is a cytosolic transport
Child terms with annotated genes: early endosome to Golgi transport (14); late endosome to Golgi transport (6); recycling endosome to Golgi transport (2)
